Organism: Gallus gallus
Source: Gene Ontology annotations
Aspect: biological process
Evidence codes: IEA electronic annotation

Genes annotated directly (2):
- NCKAP1L (NCK associated protein 1 like): involved in, IEA
- ZBTB7B (zinc finger and BTB domain containing 7B): involved in, IEA

Further genes annotated to more specific terms (8):
- ANXA1 (annexin A1)
- BRD2 (bromodomain containing 2)
- EP300 (E1A binding protein p300)
- NFKBIZ (NFKB inhibitor zeta)
- OPA1 (OPA1, mitochondrial dynamin like GTPase)
- PCASP1 (paracaspase 1)
- PRKCZ (protein kinase C zeta)
- RARA (retinoic acid receptor alpha)

GO term: positive regulation of CD4-positive, alpha-beta T cell differentiation
Any process that activates or increases the frequency, rate or extent of CD4-positive, alpha-beta T cell differentiation.
Identifier: GO:0043372
Synonyms: positive regulation of CD4-positive T lymphocyte differentiation; positive regulation of CD4-positive T-cell differentiation; positive regulation of CD4-positive T-lymphocyte differentiation; positive regulation of CD4-positive, alpha beta T cell differentiation; positive regulation of CD4-positive, alpha beta T lymphocyte differentiation; positive regulation of CD4-positive, alpha beta T-cell differentiation
Parent terms: is a regulation of CD4-positive, alpha-beta T cell differentiation; is a positive regulation of alpha-beta T cell differentiation; is a positive regulation of CD4-positive, alpha-beta T cell activation
Regulates: positively regulates CD4-positive, alpha-beta T cell differentiation
Child terms with annotated genes: positive regulation of T-helper cell differentiation (8)
